Bilateral parasagittal parieto-occipital polymicrogyria
Homo sapiens, Orphanet rare diseases and associated genes

Identifier: ORPHA:208441
Parent terms: is a Bilateral polymicrogyria

Associated genes (1):
- FIG4 (FIG4 phosphoinositide 5-phosphatase): disease-causing germline mutation(s) (loss of function), PMID:24598713
